Gene set: PMC8320746-Table 4.xlsx-Up-regulated proteins-Unnamed 2
Species: Homo sapiens
Database: Enrichr library Rummagene signatures
Study: PMC8320746
Set type: gene sets mined from supplementary tables of open-access papers
Resource: https://rummagene.com/

Labelled up (78):
YBX3, RPL24, STAU1, FAU, ADAR, PHLDB2, FMR1, G3BP1, RNF213, TRIM25, SUMO1, CEP170, TNIP2, RPL21, MAP4, IGF2BP2, PALM2AKAP2, UFL1, SLC38A2, CDC45, LYAR, MTDH, MX1, ISG15, IFI35,
PCK2, ERC1, MCRIP1, RANBP2, TRIM13, NARS1, TAP1, RPL38, PTGS2, PODXL, EIF3L, TDRD3, CNBP, MOV10, IFITM3, IFITM2, TOR1B, RPS10, DOCK7, CIAO1, DHX58, ALDH1L2, CMPK2, MTHFD2, ZC3HAV1,
ARPC1B, STAU2, PUM1, USP10, CHD5, CLIP2, ZNFX1, UBE2I, PARP9, CKAP5, MMS19, AFAP1, EIF3A, CNP, RAB11FIP1, SEPTIN9, PHGDH, SUB1, ERAP1, ATXN2, SEMA3C, YTHDF3, TLR3, IARS1, SEPTIN2,
MX2, RANGAP1, TAP2
